# NFIB

Organism: Homo sapiens
Source: miEAA, NPInter mature

microRNAs (147):
hsa-miR-101-3p, hsa-miR-103a-2-5p, hsa-miR-106a-3p, hsa-miR-106b-3p, hsa-miR-107, hsa-miR-10b-3p, hsa-miR-1206, hsa-miR-1224-3p, hsa-miR-1237-3p, hsa-miR-124-3p, hsa-miR-1244, hsa-miR-1253, hsa-miR-1270, hsa-miR-1288-3p, hsa-miR-129-2-3p, hsa-miR-1301-3p, hsa-miR-130a-3p, hsa-miR-130b-3p, hsa-miR-137-3p, hsa-miR-138-2-3p, hsa-miR-139-3p, hsa-miR-142-3p, hsa-miR-144-3p, hsa-miR-153-3p, hsa-miR-15a-3p,
hsa-miR-16-1-3p, hsa-miR-17-3p, hsa-miR-181a-3p, hsa-miR-181b-5p, hsa-miR-181c-3p, hsa-miR-181d-5p, hsa-miR-190a-5p, hsa-miR-190b-5p, hsa-miR-195-3p, hsa-miR-19a-3p, hsa-miR-19b-1-5p, hsa-miR-19b-2-5p, hsa-miR-200b-3p, hsa-miR-200c-3p, hsa-miR-205-3p, hsa-miR-2052, hsa-miR-2054, hsa-miR-20a-3p, hsa-miR-20b-3p, hsa-miR-2110, hsa-miR-2114-3p, hsa-miR-2116-3p, hsa-miR-214-3p, hsa-miR-219a-1-3p, hsa-miR-22-3p,
hsa-miR-223-3p, hsa-miR-23a-3p, hsa-miR-23b-3p, hsa-miR-23c, hsa-miR-27a-3p, hsa-miR-27b-3p, hsa-miR-29b-1-5p, hsa-miR-300, hsa-miR-301a-3p, hsa-miR-301b-3p, hsa-miR-302a-3p, hsa-miR-302b-3p, hsa-miR-302c-3p, hsa-miR-302d-3p, hsa-miR-302e, hsa-miR-3125, hsa-miR-3138, hsa-miR-3145-3p, hsa-miR-3157-5p, hsa-miR-3159, hsa-miR-3187-3p, hsa-miR-3189-3p, hsa-miR-335-3p, hsa-miR-346, hsa-miR-365a-3p,
hsa-miR-365b-3p, hsa-miR-3666, hsa-miR-367-3p, hsa-miR-372-3p, hsa-miR-373-3p, hsa-miR-374a-3p, hsa-miR-374c-5p, hsa-miR-376c-3p, hsa-miR-381-3p, hsa-miR-412-3p, hsa-miR-4262, hsa-miR-4282, hsa-miR-429, hsa-miR-4295, hsa-miR-4311, hsa-miR-452-3p, hsa-miR-454-3p, hsa-miR-455-3p, hsa-miR-491-3p, hsa-miR-496, hsa-miR-511-5p, hsa-miR-512-3p, hsa-miR-513c-5p, hsa-miR-514b-3p, hsa-miR-517-5p,
hsa-miR-517c-3p, hsa-miR-518d-3p, hsa-miR-518e-3p, hsa-miR-518f-3p, hsa-miR-519a-3p, hsa-miR-519b-3p, hsa-miR-519c-3p, hsa-miR-519d-3p, hsa-miR-520a-3p, hsa-miR-520b-3p, hsa-miR-520c-3p, hsa-miR-520d-3p, hsa-miR-520e-3p, hsa-miR-522-3p, hsa-miR-523-3p, hsa-miR-526a-5p, hsa-miR-526b-3p, hsa-miR-543, hsa-miR-544a, hsa-miR-545-3p, hsa-miR-548c-3p, hsa-miR-548g-3p, hsa-miR-548m, hsa-miR-548p, hsa-miR-548u,
hsa-miR-561-3p, hsa-miR-568, hsa-miR-570-3p, hsa-miR-577, hsa-miR-578, hsa-miR-582-3p, hsa-miR-590-3p, hsa-miR-597-5p, hsa-miR-617, hsa-miR-620, hsa-miR-621, hsa-miR-624-3p, hsa-miR-651-5p, hsa-miR-655-3p, hsa-miR-656-3p, hsa-miR-664a-3p, hsa-miR-665, hsa-miR-875-3p, hsa-miR-892b, hsa-miR-922, hsa-miR-93-3p, hsa-miR-944
